# FAM175B

Organism: Homo sapiens
Source: Enrichr library BioPlex 2017
Set type: proteins that physically interact with the named protein or belong to its complex
Resource: http://bioplex.hms.harvard.edu/

Genes (21):
IGHG2, IGHG1, BABAM1, ODF1, KLHL10, TRAF7, XKRX, LAMC1, TP53, PSMC5, ENTREP3, THAP11, TAFA4, SHMT2, DEF6, SUV39H1, STK11, CYTIP, ARRDC1, BRCC3, AUP1
